Organism: Homo sapiens
Source: Enrichr library DisGeNET
Set type: genes associated with a disease
Resource: https://www.disgenet.org

Genes (9):
ZMPSTE24, FLNB, NOTCH2, ATP6V0A2, LMNA, IFT122, B3GALT6, NPR2, IFT43

Gene list: Brachyonychia
